Thermococcus sp. KS-8: curated Gene Ontology annotations
Source: UniProt-GOA
Evidence codes: EXP inferred from experiment

aspartate racemase activity (molecular function, GO:0047689)
- O93779 (Aspartate racemase): enables, EXP PMID:10515953
